# NFX1

Organism: Homo sapiens
Source: miEAA, miRTarBase mature

microRNAs (19):
- hsa-miR-5698
- hsa-miR-1267
- hsa-miR-3135b
- hsa-miR-24-3p
- hsa-miR-3652
- hsa-miR-541-5p
- hsa-miR-143-5p
- hsa-miR-4284
- hsa-miR-4423-5p
- hsa-miR-4430
- hsa-miR-122-5p
- hsa-miR-8057
- hsa-miR-6499-3p
- hsa-miR-6501-5p
- hsa-miR-504-3p
- hsa-miR-4466
- hsa-miR-367-5p
- hsa-miR-675-5p
- hsa-miR-744-3p
